Curated Gene Ontology annotations of one organism
Evidence codes: ISS sequence or structural similarity

mitochondrial inner membrane (cellular component, GO:0005743)
- mt-cyb (Cytochrome b): located in, ISS

Organism: Channa asiatica
